RP3-525N10.2
Homo sapiens, miEAA, NPInter mature

microRNAs (23):
hsa-miR-129-5p hsa-miR-187-3p hsa-miR-18a-3p hsa-miR-18b-5p hsa-miR-192-3p hsa-miR-215-5p hsa-miR-296-3p hsa-miR-331-3p hsa-miR-340-5p hsa-miR-34a-3p hsa-miR-374a-3p hsa-miR-374b-3p hsa-miR-382-5p hsa-miR-431-5p hsa-miR-449a hsa-miR-449b-3p hsa-miR-4676-3p hsa-miR-4735-5p hsa-miR-665 hsa-miR-670-5p hsa-miR-6835-3p hsa-miR-758-3p hsa-miR-9-5p
